Organism: Homo sapiens
Source: Enrichr library CORUM
Set type: subunits of a protein complex or assembly
Resource: http://mips.helmholtz-muenchen.de/genre/proj/corum/

Genes (10):
- AKAP9 (A-kinase anchoring protein 9)
- KCNQ1 (potassium voltage-gated channel subfamily Q member 1)
- PPP1CA (protein phosphatase 1 catalytic subunit alpha)
- PPP1CB (protein phosphatase 1 catalytic subunit beta)
- PPP1CC (protein phosphatase 1 catalytic subunit gamma)
- PRKACA (protein kinase cAMP-activated catalytic subunit alpha)
- PRKACB (protein kinase cAMP-activated catalytic subunit beta)
- PRKACG (protein kinase cAMP-activated catalytic subunit gamma)
- PRKAR2A (protein kinase cAMP-dependent type II regulatory subunit alpha)
- PRKAR2B (protein kinase cAMP-dependent type II regulatory subunit beta)

Gene set: KCNQ1 macromolecular complex (human)
